# Regulatory T(Treg) cell, Polyp

Organism: Homo sapiens
Source: CellMarker 2.0
Tissue: Polyp
Condition: normal

Marker genes (1):
- GATA3 (GATA binding protein 3): experiment (PMID 34389612)

Cell Ontology: CL:0000815
Papers: Single-cell analysis pinpoints distinct populations of cytotoxic CD4 + T cells and an IL-10 + CD109 + T H 2 cell population in nasal polyps. Science immunology 2021 (PMID 34389612)
